Organism: Drosophila melanogaster
Source: Gene Ontology annotations
Aspect: cellular component
Evidence codes: IDA direct assay

Genes annotated directly (1):
- vilya (vilya): located in, IDA PMID:26452093

GO term: central element
A structural unit of the synaptonemal complex found between the lateral elements.
Identifier: GO:0000801
Parent terms: is a cellular anatomical structure; part of synaptonemal complex
